Set: epoxygenase P450 pathway
Species: Homo sapiens
Database: Harmonizome dataset GO Biological Process Annotations 2025
Description: The chemical reactions and pathways by which arachidonic acid is converted to other compounds including epoxyeicosatrienoic acids and dihydroxyeicosatrienoic acids. (Gene Ontology, GO_0019373)
Link: http://amigo.geneontology.org/amigo/term/GO:0019373
Set type: biological process
Association: gene-biological process associations from curated gene annotations
Measurement: association by literature curation

Genes (17):
CYP2A7, CYP2F1, CYP2C9, CYP2B6, CYP4F12, CYP4F2, CYP1B1, CYP2C8, CYP2J2, CYP4A11, CYP1A2, CYP1A1, CYP2A6, CYP2S1, CYP2A13, CYP2E1, CYP2C19
